THYROID CARCINOMA, SPORADIC MEDULLARY
Homo sapiens, DisGeNET, all sources

UMLS: C1833929
Class: Neoplastic Process

Score 0.1 to 0.3 (1):
RET

Score below 0.1, mostly text-mined (21):
- CALCA (calcitonin related polypeptide alpha)
- CDKN2C (cyclin dependent kinase inhibitor 2C)
- CDKN1B (cyclin dependent kinase inhibitor 1B)
- MT1A (metallothionein 1A)
- NTRK1 (neurotrophic receptor tyrosine kinase 1)
- CDK6 (cyclin dependent kinase 6)
- CDKN2A (cyclin dependent kinase inhibitor 2A)
- COMT (catechol-O-methyltransferase)
- CTAG1B (cancer/testis antigen 1B)
- DIO1 (iodothyronine deiodinase 1)
- EGF (epidermal growth factor)
- EGFR (epidermal growth factor receptor)
- LOXL1 (lysyl oxidase like 1)
- TGFA (transforming growth factor alpha)
- VHL (von Hippel-Lindau tumor suppressor)
- PRPF31 (pre-mRNA processing factor 31)
- CHFR (checkpoint with forkhead and ring finger domains)
- DOCK11 (dedicator of cytokinesis 11)
- CFAP418 (cilia and flagella associated protein 418)
- CTAG1A (cancer/testis antigen 1A)
- RNU1-55P (RNA, U1 small nuclear 55, pseudogene)
